Signaling: calcium: calmodulin
Caenorhabditis elegans, WormCat

Genes (13):
- B0563.7 (putative calcium-binding protein B0563.7)
- cal-1 (Calmodulin-like protein;EF-hand domain-containing protein)
- cal-2 (EF-hand domain-containing protein)
- cal-3 (EF-hand domain-containing protein)
- cal-4 (EF-hand domain-containing protein)
- cal-5 (EF-hand domain-containing protein)
- cal-7 (EF-hand domain-containing protein)
- cal-8 (EF-hand domain-containing protein)
- cmd-1 (Calmodulin;EF-hand domain-containing protein)
- F43C9.2 (Calmodulin;EF-hand domain-containing protein)
- K03A1.4 (EF-hand domain-containing protein)
- phka-1 (Phosphorylase b kinase regulatory subunit;putative phosphorylase b kinase regulatory subunit alpha)
- T09B4.4 (EF-hand domain-containing protein)
